DisGeNET
Organism: Homo sapiens
Source: Enrichr
Each entry lists genes associated with a disease.

Peripheral axonal degeneration: CTDP1, SH3TC2, IGHMBP2, APTX, GDAP1, LRSAM1
Peripheral hypomyelination: EGR2, CTDP1, MPZ, GDAP1, HK1, SOX10, FIG4
Perirectal abscess: ITGB2, VANGL1, NCF2, IL10RB, CYBB, CYBA, NCF1
Perisylvian syndrome: REG1A, SRPX2, AKT1, PI4KA, PIK3R2, ADGRG1, FOXP2
Peritoneal Mesothelioma: CDC50B, NBR1, E2F1, KAZALD1, MUC16, EGFR, MAPK13
Peritoneal dissemination: MUC2, POLE3, RUMY1, KRAS, TNFSF10, RUMY2
Peritoneal infections: MSR1, TLR2, IL1B, MIR155, IFNG, LBP
Peritonsillar Abscess: CXCL8, GOLGA4, FOLH1, TUBGCP2, CXCL1, CXCL6, CXCL5
Periventricular Heterotopia, X-Linked: ARFGEF2, SOX3, CD6, ERMARD, FLNA, NEDD4L
Periventricular cysts: LETM1, CPLX1, CTBP1, NSD2, OCRL, GLUL, FGFRL1
Peroneal muscle atrophy: DES, GJB1, LMNA, MAD2L1BP, TRPV4, KIF1B
Peroxisome Biogenesis Disorder, Complementation Group C: CYP17A1, TGM2, CA2, SLC22A1, DNLZ, PEX6, SLC25A20, NR1H4
Peroxisome Biogenesis Disorder, Complementation Group G: AFF2, FMR1, PEX3, TYR, LDLR
Peroxisome Biogenesis Disorder, Complementation Group H: CCND1, ERBB2, FGFR1, BRCA1, HTC2, PEX13
Persistence of hemoglobin F: RPL5, HBG1, HBG2, HBB, KLF1, SBDS, RPS24
Persistent Mullerian duct syndrome: CLK2, VDR, AMHR2, IGF1, AMH, SHANK3
Persistent Polyclonal B-Cell Lymphocytosis: CARD11, CD40, CR2, BCL2, CD27, NFKB1, FCER2, PDLIM7
Persistent bleeding after trauma: F8, MCFD2, F9, P2RY12, VWF, SERPINF2, P2RX1, GATA1
Persistent pulmonary hypertension: SFTPB, SFTPC, CDAN1, NOS3, SOD1
Pfeiffer Syndrome: FGFR1, TWIST1, FGF2, FGF13, FGFR3, FGFR2, RUNX2
Pharyngeal Neoplasms: GSTM1, PIK3CA, ADH1B, CYP1A1, SLC29A1, TOX, ADH7
Phencyclidine Abuse: CAMK2B, GCC1, APOL2, CALM2, FDFT1, SCARB1, CALM1
Phencyclidine-Related Disorders: CAMK2B, GCC1, APOL2, CALM2, FDFT1, SCARB1, CALM1
Phenylketonuria, Maternal: G6PD, CAT, HNF1A, PAH, NEFH
Philadelphia chromosome negative chronic myelogenous leukemia: BCR, G6PD, MTTP, FANCB, ABL1, JAK2
Phocomelia: NIPBL, ESCO2, WNT7A, GNAS, SMC3
Phosphorus measurement: FERRY3, CSTA, RGS14, ENPP3, IP6K3
Physical addiction: OR2AG1, OPRK1, THOP1, CNIH3, FGFR3
Pigment dispersion syndrome (disorder): COL18A1, ALDH7A1, GPNMB, SLC26A4, PTGDS
Pili canaliculi: GAN, PADI3, TCHH, SKIC2, TGM3, TP63
Pilomyxoid astrocytoma: COL2A1, COL1A1, PTPN11, BRAF, IGF2BP3
Pineal germinoma: SLC12A3, ESRG, CDKN2A, KIT, PDPN
Pitt-Rogers-Danks Syndrome: LETM1, CPLX1, WTRS, CTBP1, NSD2, WHCR, MSX1, FGFRL1
Pitting of nails: TERT, TERC, TINF2, MSX1, IKBKG, FOXN1, TP63
Pituitary Hormone Deficiency, Combined, 1: PROP1, POU1F1, LHX4, HESX1, OTX2, GLI2
Pituitary cachexia: KISS1, NR5A1, GHRH, TACR3, GNRHR, KISS1R, CSHL1, GNRH1
Pituitary growth hormone cell adenoma: CDKN1B, CDKN2C, CDKN1A, CDKN2B, PRKAR1A, AIP, GNAS, MEN1
Pituitary short stature: KISS1, NR5A1, GHRH, TACR3, GNRHR, KISS1R, CSHL1, GNRH1
Placenta Disorders: SPINT2, PRSS8, IGF1, TNF, IGF2, GCM1
Plantar hyperkeratosis: KRT6A, COL17A1, LAMA3, LAMB3, ITGB4, LAMC2, PLEC
